Severe limb shortening
Homo sapiens, Human Phenotype Ontology gene annotations

Identifier: HP:0200083
Parent terms: is a Micromelia

Genes with this phenotype in their diseases (2):
- COL2A1 (collagen type II alpha 1 chain): Torrance type platyspondylic dysplasia (OMIM:151210, 2/2)
- TRIP11 (thyroid hormone receptor interactor 11): achondrogenesis type IA (OMIM:200600, 1/1)
